systolic heart failure
Rattus norvegicus, Rat Genome Database disease ontology annotations

Heart failure caused by abnormal myocardial contraction during SYSTOLE leading to defective cardiac emptying.

Identifier: DOID:9651
Synonyms: Systolic Heart Failures
Parent terms: is a congestive heart failure
Evidence codes: ISO sequence orthology

Genes annotated directly (6):
- Bmp10 (bone morphogenetic protein 10): ISO from CTD PMID:31712309
- Dsg2 (desmoglein 2): ISO from ClinVar PMID:23861362
- Hspa1a (heat shock protein family A (Hsp70) member 1A): disease progression, ISO PMID:23564583
- Hspa1b (heat shock protein family A (Hsp70) member 1B): disease progression, ISO PMID:23564583
- Myh6 (myosin heavy chain 6): ISO from CTD PMID:31078745
- Nppb (natriuretic peptide B): ISO PMID:23122795; ISO PMID:23725445
